# BL1096 (DYRK2)

Organism: Homo sapiens
Source: Harmonizome dataset NURSA Protein Complexes
Set type: protein complex
Association: protein-protein complex associations by identification of protein in complex recovered using IP-MS
Measurement: protein complex by immuno-precipitation followed by mass spectrometry

Genes (323):
SMC1A, KPNA1, TUBA3E, ECPAS, RANGAP1, POU2F3, YARS1, PRDX2, SPAG5, LRRC40, EEF1D, NACC1, SUGT1, LAMB4, CCAR2, CHTF18, UBE2S, SAMHD1, DUS3L, IARS1, SEPTIN9, LDHA, RBBP7, RAD18, HDAC2,
GTF2I, EPRS1, CNOT1, HNRNPLL, HSP90B1, HSPA1A, SACK1D, TCP1, UBAP2L, HSPH1, PCBP1, DAB2, GATAD2A, PUF60, ELOB, TANC1, CCT6A, SMC3, EEF1G, HDLBP, TUBA4A, DRG1, EHBP1L1, RAD50, MYH9,
TUBB7P, TARDBP, RBBP4, RAD54B, SMARCC2, CCT7, NUP153, COPA, CAND1, RFC4, MYO1E, AFG2A, SPTBN1, PRPH, NPM1, AHSA1, RPA2, ICAM3, HSPA8, EIF4G2, DDX17, UBA52, DARS1, HNRNPU, DHX15,
HSPA2, XPO4, ENO1, PCBP3, RARS1, MAGED2, TBK1, PDCD4, ARFGAP2, KIF23, RPA1, CSE1L, MYH10, EFCAB5, ANXA7, SYNCRIP, MAD1L1, ACTB, CEP170, EEF1A1, HLTF, WRNIP1, NACA, CNOT10, EIF4G1,
HSP90AA1, PLOD3, TUBB3, TAP1, CACYBP, EIF4A1, NCAPH, CCT3, KIF2C, LAMA2, VARS1, CAPN1, RB1, EIF4A2, RPS8, MOB1A, DNM3, ANLN, FLYWCH2, ATXN10, FKBP15, FASN, PPP2R1A, HSPA1B, RAB1A,
ARFGAP1, TRIM28, TTK, DIAPH1, PDXDC1, UBE2K, MAP2K2, FHL3, ACTG1, CTNNA1, PRDX1, EIF5, EPS8L3, NUCLEOLIN, RRM2, NUMA1, HSPA5, SHOC2, DCD, MT4, CUX1, TUBB2A, RUVBL2, SNRPE, SMC2,
ZBTB21, ARFGAP3, COPS4, EXOC1, XPO1, PALS2, DSP, CRBN, ANXA2, TUBA1C, DNM2, ATE1, C4B, DDX3Y, PSMD11, SCYL2, NIBAN2, PCNA, RACGAP1, IPO5, RAB5A, TAS2R39, RAVER1, PPP2CB, STAT3,
EIF2S3, RFC5, HSPB1, PATL1, CAMSAP2, DDX39A, PARP1, CCT2, DDB1, RNF40, TRIP13, MEF2D, PCMT1, YKT6, RFX7, PRC1, TUBB4B, MATR3, LARS1, RAB33B, RPL11, DDIT4, HSPA1L, PFKM, DDX5,
PFKP, SAR1A, MED23, GCN1, WAPL, MARS1, SBNO1, LMNA, NCAPD2, TLN1, TUBB, HELLS, CCT8, HSPA6, C8B, MYL6, ORC6, NELFB, BCL9L, HNRNPK, CUL2, DDX46, CTSD, EIF4A3, MSH6,
MYLK4, CTNND1, MTA2, NCBP1, EEF1A2, NUDC, ARHGAP17, GCOM1, RABGAP1, NCAPD3, SLC46A3, OXSR1, SMC4, API5, ROCK1, MAD2L1, NDRG1, MYL12B, DNAJB3P, KIF4B, PHGDH, NSUN2, TUBGCP2, NUP107, QKI,
KNSTRN, GATAD2B, VGF, ABCF3, CNOT9, RPS6KB2, TUBG1, KPNB1, UBE2NL, CLTC, PDCD6IP, HDAC1, INTS1, FEN1, AP3S1, CPSF7, EHD1, MYO18B, PABPC4, CLASP1, NELFCD, PFKL, DNM1L, KDM1A, PLIN3,
EIF3F, VIM, TRA2A, GMPS, CTAG2, GGA3, FLNA, EHD4, KARS1, NUP93, PTBP1, PCBP2, KIF11, TUBB6, RUVBL1, RBMXL1, IQGAP1, CCT4, CNOT11, ARCN1, BCR, CLASP2, SPR, CKAP5, CUL5,
AHNAK, CDK3, TUBGCP3, ATP6V1H, ARAF, UBA1, IQGAP2, XRCC6, CAPZB, KIF4A, MYH11, HSPD1, DDX6, RPRD2, PLCG2, DES, FANCI, HSP90AB1, ACTG2, RAN, CNOT7, KHSRP, HCFC1
